pronuclear fusion
Drosophila melanogaster, Gene Ontology annotations

The merging of two pronuclei in a fertilized egg to fuse and produce a single zygotic genome.

Identifier: GO:0007344
Parent terms: is a karyogamy; part of single fertilization
Aspect: biological process
Evidence codes: IMP mutant phenotype; TAS traceable author statement

Genes annotated directly (5):
- fs(1)Ya (female sterile (1) Young arrest): involved in, IMP PMID:8174776
- msps (mini spindles): involved in, IMP PMID:11433296
- polo (polo): involved in, IMP PMID:10954431
- tacc (transforming acidic coiled-coil protein): involved in, TAS PMID:11433296; TAS PMID:12325124
- wisp (wispy): involved in, IMP PMID:10747060
